Organism: Xenopus tropicalis
Source: Gene Ontology annotations
Aspect: biological process
Evidence codes: IBA biological aspect of ancestor

Genes annotated directly: involved in, IBA (31):
- afdn (afadin, adherens junction formation factor)
- cdh1 (cadherin 1, type 1)
- cdh10 (cadherin 10, type 2 (T2-cadherin))
- cdh11 (cadherin 11)
- cdh12 (cadherin 12, type 2 (N-cadherin 2))
- cdh13 (cadherin 13)
- cdh15 (cadherin 15)
- cdh16 (cadherin 16)
- cdh17 (cadherin 17)
- cdh18 (cadherin 18)
- cdh19 (cadherin 19, type 2)
- cdh2 (cadherin 2)
- cdh20 (cadherin 20)
- cdh22 (cadherin 22)
- cdh24 (cadherin 24)
- cdh26 (cadherin 26)
- cdh3 (cadherin 3)
- cdh4 (cadherin 4)
- cdh5 (cadherin 5)
- cdh6 (cadherin 6)
- cdh7 (cadherin 7)
- cdh8 (cadherin 8)
- cdh9 (cadherin 9, type 2 (T1-cadherin))
- cdhr2 (cadherin related family member 2)
- celsr2 (cadherin EGF LAG seven-pass G-type receptor 2)
- celsr3 (cadherin EGF LAG seven-pass G-type receptor 3)
- dchs2 (dachsous cadherin-related 2)
- LOC100492690 (cadherin-like protein 26)
- LOC101733157 (cadherin-related family member 5)
- pcdh15 (protocadherin-related 15)
- plekha7 (pleckstrin homology domain containing A7)

GO term: cell-cell adhesion mediated by cadherin
The attachment of one cell to another cell via a cadherin, transmembrane proteins having repeating extracellular calcium ion binding domains.
Identifier: GO:0044331
Parent terms: is a cell-cell adhesion
